Organism: Macaca mulatta
Source: Gene Ontology annotations
Aspect: biological process
Evidence codes: IEA electronic annotation

Genes annotated directly: involved in, IEA (4):
CDHR2, CDHR5, PLS1, VIL1

GO term: regulation of microvillus length
A process that modulates the length of a microvillus.
Identifier: GO:0032532
Parent terms: is a regulation of microvillus organization; is a regulation of cell projection size
